Organism: Homo sapiens
Source: miEAA, NPInter mature

microRNAs (2):
hsa-miR-7-2-3p, hsa-miR-221-3p

microRNA set: NONHSAG041476
